# general pace of development defective early emb WBPhenotype:0000126

Organism: Caenorhabditis elegans
Source: WormEnrichr library RNAi Phenotypes WormBase 2018
Set type: genes associated with a phenotype

Genes (57):
- aco-2 (putative aconitate hydratase, mitochondrial)
- aldo-2 (Fructose-bisphosphate aldolase 2)
- ant-1.1 (ADP/ATP translocase)
- ant-1.3 (ADP/ATP translocase)
- ant-1.4 (ADP/ATP translocase)
- asb-1 (ATP synthase F(0) complex subunit B1, mitochondrial)
- asg-1 (putative ATP synthase subunit g 1, mitochondrial)
- atp-1 (ATP synthase subunit alpha, mitochondrial)
- atp-2 (ATP synthase subunit beta, mitochondrial)
- atp-4 (ATP synthase-coupling factor 6, mitochondrial)
- atp-5 (ATP synthase subunit d, mitochondrial)
- cts-1 (putative citrate synthase, mitochondrial)
- dlat-1 (Dihydrolipoyllysine-residue acetyltransferase component of pyruvate dehydrogenase complex, mitochondrial)
- eif-1.A (Eukaryotic translation initiation factor 4C)
- eif-2Bepsilon (Translation initiation factor eIF2B subunit epsilon)
- F23H11.5 (Deltamethrin resistance protein prag01 domain-containing protein)
- F29B9.11 (Cytochrome c oxidase polypeptide VIIc)
- F36A2.7 (Cytochrome c oxidase subunit 4)
- F42A6.6 (Hikeshi-like N-terminal domain-containing protein;Hikeshi-like domain-containing protein)
- F58F12.1 (ATP synthase subunit delta, mitochondrial)
- F59C6.12 (UPF0598 protein F59C6.12)
- hsp-6 (Heat shock protein hsp-6)
- iars-1 (Isoleucine--tRNA ligase, cytoplasmic)
- icd-1 (Transcription factor BTF3 homolog)
- idhg-1 (Isocitrate dehydrogenase)
- jmjd-4 (Jumonji domain-containing protein 4)
- K07A12.5 (MBD domain-containing protein;Pre-mRNA-splicing factor SLU7;Pre-mRNA-splicing factor SYF2)
- mev-1 (Succinate dehydrogenase cytochrome b560 subunit, mitochondrial)
- mina-1 (Messenger RNA-binding inhibitor of apoptosis 1)
- mom-5 (Protein mom-5)
- ndub-10 (NADH dehydrogenase)
- ndub-2 (putative NADH dehydrogenase)
- ndub-5 (NADH dehydrogenase)
- ndub-7 (NADH dehydrogenase)
- nduf-7 (putative NADH dehydrogenase)
- ndus-8 (putative NADH dehydrogenase)
- nuo-2 (NADH dehydrogenase)
- nuo-4 (Deoxynucleoside kinase domain-containing protein;NADH dehydrogenase)
- ogdh-1 (2-oxoglutarate dehydrogenase, mitochondrial;oxoglutarate dehydrogenase (succinyl-transferring))
- pdha-1 (Pyruvate dehydrogenase E1 component subunit alpha;putative pyruvate dehydrogenase E1 component subunit alpha, mitochondrial)
- phb-1 (Mitochondrial prohibitin complex protein 1)
- pri-2 (DNA primase large subunit)
- prx-3 (Peroxisomal biogenesis factor 3)
- R53.4 (Putative ATP synthase subunit f, mitochondrial)
- ril-1 (RNAi-Induced Longevity)
- rnp-7 (U1 small nuclear ribonucleoprotein 70 kDa)
- rpn-9 (26S proteasome non-ATPase regulatory subunit 13)
- T01G5.8 (uncharacterized protein)
- timm-17B.1 (putative mitochondrial import inner membrane translocase subunit tim-17B.1)
- tin-44 (putative mitochondrial import inner membrane translocase subunit tin-44)
- tomm-22 (Mitochondrial import receptor subunit TOM22 homolog)
- ucr-1 (Cytochrome b-c1 complex subunit 1, mitochondrial;Peptidase M16 C-terminal domain-containing protein)
- vps-11 (Vacuolar protein sorting-associated protein 11 homolog)
- vps-24 (Charged multivesicular body protein 3)
- Y69A2AR.18 (F-ATPase gamma subunit)
- Y82E9BR.3 (ATP synthase c subunit)
- yars-1 (Tyrosine--tRNA ligase)
